Organism: Danio rerio
Source: FishEnrichr library Phenotype GeneRIF Predicted zscore
Set type: genes predicted for the term from their co-expression with genes already linked to it

Genes (84):
- actn3a (actinin alpha 3a)
- akt2 (AKT serine/threonine kinase 2)
- amotl2a (angiomotin like 2a)
- aqp3a (aquaporin 3a)
- atp1a2a (ATPase Na+/K+ transporting subunit alpha 2a)
- cav1 (caveolin 1)
- cav3 (caveolin 3)
- cavin1b (caveolae associated protein 1b)
- cd2ap (CD2 associated protein)
- cd36 (CD36 molecule (CD36 blood group))
- chrnd (cholinergic receptor nicotinic delta subunit)
- col12a1b (collagen, type XII, alpha 1b)
- col18a1a (collagen type XVIII alpha 1 chain a)
- col1a1b (collagen, type I, alpha 1b)
- col4a5 (collagen type IV alpha 5 chain)
- col4a6 (collagen, type IV, alpha 6)
- creb3l2 (cAMP responsive element binding protein 3 like 2)
- cyp3a65 (cytochrome P450, family 3, subfamily A, polypeptide 65)
- dmd (dystrophin)
- dtnba (dystrobrevin, beta a)
- dusp6 (dual specificity phosphatase 6)
- ehd1b (EH domain containing 1b)
- enc3 (ectodermal-neural cortex 3)
- erbb2 (erb-b2 receptor tyrosine kinase 2)
- erbb3a (erb-b2 receptor tyrosine kinase 3a)
- erbb3b (erb-b2 receptor tyrosine kinase 3b)
- fgfr2 (fibroblast growth factor receptor 2)
- flncb (filamin C, gamma b (actin binding protein 280))
- foxo4 (forkhead box O4)
- gamt (guanidinoacetate N-methyltransferase)
- gapdh (glyceraldehyde-3-phosphate dehydrogenase)
- gpib (glucose-6-phosphate isomerase b)
- hsd17b4 (hydroxysteroid 17-beta dehydrogenase 4)
- itga6b (integrin subunit alpha 6b)
- itgav (integrin subunit alpha V)
- itgb1a (integrin subunit beta 1a)
- itgb3a (integrin subunit beta 3a)
- jam3b (junctional adhesion molecule 3b)
- jupa (junction plakoglobin a)
- lrp5 (low density lipoprotein receptor-related protein 5)
- lum (lumican)
- macf1a (microtubule actin crosslinking factor 1a)
- mef2ca (myocyte enhancer factor 2ca)
- mmp2 (matrix metallopeptidase 2)
- msrb3 (methionine sulfoxide reductase B3)
- mybpc1 (myosin binding protein C1)
- mybpc2b (myosin binding protein Cb)
- myh9a (myosin, heavy chain 9a, non-muscle)
- myhz2 (myosin, heavy polypeptide 2, fast muscle specific)
- mylpfa (myosin light chain, phosphorylatable, fast skeletal muscle a)
- myo18aa (myosin XVIIIAa)
- myo18ab (myosin XVIIIA b)
- myo1cb (myosin Ic, paralog b)
- myo5b (myosin VB)
- net1 (neuroepithelial cell transforming 1)
- ngs (notochord granular surface)
- nme2b.2 (NME/NM23 nucleoside diphosphate kinase 2b, tandem duplicate 2)
- notch2 (notch receptor 2)
- ntn2 (netrin 2)
- pdlim7 (PDZ and LIM domain 7)
- piezo1 (piezo type mechanosensitive ion channel component 1 (Er blood group))
- plxnb2a.1 (plexin b2a, tandem duplicate 1)
- ppp2r3a (protein phosphatase 2, regulatory subunit B'', alpha)
- rab11a (RAB11a, member RAS oncogene family)
- rapsn (receptor-associated protein of the synapse, 43kD)
- rbp4 (retinol binding protein 4, plasma)
- rock2a (rho-associated, coiled-coil containing protein kinase 2a)
- rpl5a (ribosomal protein L5a)
- rtn4a (reticulon 4a)
- sdc2 (syndecan 2)
- slc26a2 (solute carrier family 26 member 2)
- smyd1b (SET and MYND domain containing 1b)
- smyhc1 (slow myosin heavy chain 1)
- sox9a (SRY-box transcription factor 9a)
- stac3 (SH3 and cysteine rich domain 3)
- styxl2 (serine/threonine/tyrosine interacting like 2)
- svep1 (sushi, von Willebrand factor type A, EGF and pentraxin domain containing 1)
- tgfb3 (transforming growth factor, beta 3)
- tmod4 (tropomodulin 4 (muscle))
- tnni2a.4 (troponin I type 2a (skeletal, fast), tandem duplicate 4)
- tp63 (tumor protein p63)
- trim63a (tripartite motif containing 63a)
- vclb (vinculin b)
- vdac2 (voltage-dependent anion channel 2)

Gene set: cytoplasm organization
